Organism: Homo sapiens
Source: Harmonizome dataset GO Biological Process Annotations 2023
Set type: biological process
Association: gene-biological process associations from curated gene annotations
Measurement: association by literature curation

Genes (92):
IFNA7, NFIL3, PIK3R2, HDAC4, HDAC9, BLNK, IFNK, CEBPG, SLC25A5, RAG2, DCAF1, GPHRB, LCK, LEPR, KAT7, HHEX, LEP, ADAM17, PLCG2, NFAM1, JAG2, PAX5, IL10, KLF6, CLCF1,
IFNA21, PTPRJ, PIK3R1, IFNE, NHEJ1, JAK3, IFNA10, LYL1, CR2, PBX1, IFNA2, GATA3, VCAM1, FNIP1, KIT, PIK3R3, RAG1, CHD7, MS4A1, PTPN22, ITGA4, RHOH, CD79A, IFNA14, HDAC5,
PTPN2, IFNA16, GPHRA, GPS2, TOX, TPD52, RABL3, ZAP70, DNAJB9, IFNA1, ITGB1, TCF3, DLL4, AXL, ADGRG3, LFNG, IL2, AQP8, LY6D, CD79B, IL11, TOP2B, IL4, SOX4, PTPRC,
PIK3CD, ZBTB7A, IFNA17, IFNW1, IFNA4, AICDA, IFNA5, IFNB1, IFNA6, CD4, SLC39A7, IFNA8, RELB, MSH2, IKZF1, LMBR1L, FLT3

Set: lymphocyte differentiation
The process in which a relatively unspecialized precursor cell acquires specialized features of a lymphocyte. A lymphocyte is a leukocyte commonly found in the blood and lymph that has the characteristics of a large nucleus, a neutral staining cytoplasm, and prominent heterochromatin. (Gene Ontology, GO_0030098)
Link: http://amigo.geneontology.org/amigo/term/GO_0030098
